proline-tRNA ligase activity
Candida albicans SC5314, Gene Ontology annotations

Catalysis of the reaction: ATP + L-proline + tRNA(Pro) = AMP + diphosphate + L-prolyl-tRNA(Pro).

Identifier: GO:0004827
Synonyms: prolyl-tRNA synthetase activity
Parent terms: is a aminoacyl-tRNA ligase activity
Aspect: molecular function
Evidence codes: IBA biological aspect of ancestor; IEA electronic annotation; ISS sequence or structural similarity; NAS non-traceable author statement

Genes annotated directly (3):
- CAALFM_C703660CA (proline--tRNA ligase): enables, IBA
- PRS (putative proline--tRNA ligase): enables, IEA; ISS PMID:9392082; IBA
- CAALFM_CR03350CA (uncharacterized protein): enables, NAS PMID:15470236
